Gene set: COV644
Species: Homo sapiens
Database: Harmonizome dataset Klijn et al., Nat. Biotechnol., 2015 Cell Line Gene Expression Profiles
Description: cell line derived from ovary (Cancer Cell Line Encyclopedia)
Set type: cell line
Association: gene-cell line associations by differential expression of gene across cell lines
Measurement: gene expression by RNA-seq

High expression (853):
RAB3IP, WNT10B, SNAPIN, DENND4B, RAB13, NUP210L, MAFK, LOC100128653, SLC39A1, IGFALS, CRTC2, YEATS4, INTS3, MSLN, GSDME, MYRF, LRCH4, MTCL1, SYTL4, SLC9A1, TPRA1, FSTL3, TMEM151A, MYL12A, ATP13A3,
ILF2, YIPF6, ASPHD1, OSBPL3, CHTOP, TRIM17, CCT2, JTB, ADARB1, TMEM184A, TPPP, BACE2, CARNS1, SPOCK2, PLAUR, CYSTM1, CLDN15, BCKDHB, HERPUD2, PILRB, CNOT2, SIK1, PTPRM, LRRC1, MIR3936HG,
FIS1, TRAPPC14, LINC02901, SMIM5, LDLRAD2, FRS2, MYL12B, CXCL16, NECTIN2, ITPR1, DRC2, TNFAIP1, PPARD, ZMYND15, RALA, LMTK2, TRIM56, SLC27A3, AFDN, TMEM248, PTER, SP6, PRICKLE2, SLC17A5, RAP1GAP2,
DHRS1, COL6A1, PCDHB14, VTN, MIDN, ZNF579, AKR7L, ARAP2, LINC00265, CUX1, ARHGEF16, BTRC, SIK2, DLGAP1-AS1, RPUSD1, ZNF701, ZNF137P, JOSD1, NUP107, MALSU1, ATG4A, ABCA7, GTF2IRD1, DNAI4, RND1,
DUSP1, ARHGAP42, C1orf116, AKAP13, PHF11, DNAH17, MGAT3, FAM167A, CASP9, AP5B1, EFCAB14, SEMA3B, CCDC24, SDCBP2, CHMP1B, ENDOD1, COL4A4, CACNB2, CELA2B, RHPN2, ZNF320, SLC15A2, ZNF404, ABTB1, LMTK1,
FA2H, OTUD1, TMF1, RAB12, OXSR1, VAV2, ARL8A, DOCK5, SLC7A2, TNRC18, TGIF1, GPRC5A, RNF39, BAIAP2, TMED4, KLHL31, BCL9L, MYD88, ACADVL, UBE2Q2, PPP2R3A, UNC93B1, GET4, XPR1, RIMKLB,
NAPEPLD, ARHGAP45, ALS2CL, TRAF7, BAD, NR4A2, MICALL2, ISG20, TM4SF1, TMEM127, C1QTNF6, TICAM1, PLAAT3, SPOCK1, C11orf24, P4HTM, HYI, CXADR, SLC12A7, PTPRB, NUB1, ADAP1, ZNF117, LPIN2, AKR7A3,
VWA7, SBNO2, FAM177A1, SBDS, CGN, ULBP2, SH3TC1, VWA5A, NKD2, SSR4P1, ADAM8, IQCE, NBDY, PDGFA, RAC1, GPR137, PTPRH, RN7SK, HSPG2, CTNNA1, GABARAPL1, C1QL3, MIR1279, MYOM1, RASSF7,
ANKH, CASKIN1, KDELR2, POU5F1, HAGHL, TPBG, FOXJ2, SLC9A8, APLP1, YWHAG, TTC3P1, ODR4, CYB561D2, EZR, ERGIC1, PLAAT4, SPAG1, IMMP2L, COL4A3, RNF149, GRAMD2B, ELF4, MOB3B, KCNN4, GORASP1,
CLCN4, DENND1C, PABIR2, MISP, AGAP1, ST3GAL4, RAB11FIP1, NEDD9, SAP25, PCYOX1, EMP2, PPP2R1B, RMRP, CFAP44, WDR44, PIEZO1, CA9, NMU, TYW1B, RHBDD2, UBA3, TPRG1L, LINC01963, CD9, MCF2L,
ZNF552, HIVEP1, NDUFV2, PGM2L1, SUN1, DLG2, CD55, ZNF880, TNFSF13, NR4A3, CDK2AP2, LMF1, ATP11A, SZT2, SACK1E, RHEB, CASZ1, SLC44A2, ATP2B4, MIR4658, AIMP2, PAFAH2, DAP, DAG1, AMH,
VKORC1L1, MKNK1, CRYBG2, CDK18, ST14, GBP3, VN1R1, CIRBP-AS1, RPS27, LASP1NB, ANXA3, MPPE1, ITPR3, SLC30A7, MAST4, MKNK1-AS1, LLGL2, NOX1, PRKRIP1, LMBRD2, TAS2R5, OTULIN, ZNF185, EGLN1, MN1,
RNPEPL1, SPTB, AP3D1, ZMIZ2, C6orf132, GSEC, BAG1, LENG8, JRKL, PGGHG, CYB5R1, EPS8L1, TMEM120B, ZNF28, REXO2, RAB9A, MAGI1, GTF2IRD1P1, PMM2, RHOU, SLC7A1, FABP3, TNFSF12-TNFSF13, PPP1R37, LINC00987,
EPHB4, TEKTIP1, PLXNB3, C1GALT1, ZBTB4, LOC100630923, MRTFB, PMS2P1, GLUL, RPPH1, MATCAP2, CYSRT1, KDM6A, PPP1R36, ADGRG2, ARF3, NPR1, CD46, GNB2, AVPI1, PPARA, AGRN, FGF18, B4GALT4, TMEM139,
DAB2, ATF3, USP14, BIRC3, OAZ1, ZFAND2A, AP3S2, PXDC1, DYNLT1, BET1, SLC22A5, RHOB, LARP4B, PILRA, ITGAV, FAM107B, MGST3, SLC35B3, EPPK1, EIF2AK1, MIR4321, PITPNM1, PLXNB2, RAP1B, TNNC1,
CASP7, PFKFB2, PLLP, SLC41A3, HNRNPH2, LOC100268168, TAPBP, GATAD2B, SLC7A7, AP4M1, RNF167, LSM5, LOC100506730, ARPIN-AP3S2, CDC42BPG, ITGAM, MUC3A, TMEM51-AS1, B4GALT1, MAPK1IP1L, GRIN3B, F11R, IDUA, MEGF6, ZNF600,
GAK, LOC100130547, PERM1, KRT7, RNU2-2, RNU2-1, WWC1, WFDC21P, PHACTR2, ZNF525, BIRC2, ASAP2, OSBPL7, CD24, OPHN1, LAPTM4A, GNAI1, UMAD1, ARHGEF18, CYTH2, MKNK2, PLB1, PCDH1, SANBR, DGKQ,
ZNHIT1, NAPRT, IL10RB, CTSZ, SEMA3F, KLHL3, TMEM181, RAB17, UNC13D, RNF103, BEGAIN, RHOF, SIDT2, ITFG1, DIP2C, SLC37A1, RETREG1, COG7, PSCA, PGRMC2, CEP192, GRIN2D, LRRFIP1, UBE2B, CDC42SE2,
MMP24, DAGLA, C5orf22, USP6NL, TMEM179B, LOC100289580, POMZP3, HACD1, CEP76, NFE2L2, MYLK-AS1, CLDN12, CPM, CRLS1, RNMT, SUCLG2, TUFT1, DUSP8, SLC41A2, ZNF224, LPCAT2, GSTP1, RASSF8, CIB1, CAMK2A,
FKBP1A-SDCBP2, ZDHHC11B, ZNF862, PNPLA2, PIP4K2C, DNAH3, TOR1AIP1, ELOVL1, SLC12A9, EFNA1, SYNPO, CLCF1, PTP4A1, MBOAT1, ARHGEF9, ZSCAN12P1, HBEGF, ZNF787, ARPC1B, ANKIB1, STAG3L3, ABCB8, ZNF789, RPL36A-HNRNPH2, SLC39A4,
NR4A1, TGFA, LOC401320, TRIM4, ALDH3B1, CXCR5, FAM111A, EOGT, GNPTG, CARD6, ITGA7, MIEF2, DHX29, PEX1, RNF141, ZDHHC4, CDADC1, LOC100379224, NSUN5P2, CPSF6, TSPAN31, GOLPH3, DAZAP2, PSMG2, TMBIM6,
ANO8, LENG9, OSBP2, PDCD6, C3orf49, TSPAN15, PLEKHA1, SLC30A6, FBXL2, CORO2A, ADAM15, ATXN7, MFSD6, IBTK, MST1R, ACOT9, POLM, GJC2, PHLDB2, PRMT7, KIAA1549, EPS8L2, TMPRSS6, TBC1D8B, LEPROTL1,
PPP1R11, ICA1, EML2, MOSPD3, PEX6, NICN1, BSCL2, CREB3L1, APOOL, METRNL, ZDHHC5, PTPRU, BTG2, PIGG, YIPF3, ASAH1, SLC46A1, FN3K, C1QL1, EFCAB14-AS1, HYAL1, PPIC, TMEM59, MFSD12, TYW1,
CPEB4, SKIL, CLEC16A, GNG13, FOS, TRPV1, GCA, CCDC120, ESYT2, CTTNBP2NL, NPIPB11, LOC729737, CLDN7, CHPF, FANK1, MAN2B2, SIRT2, CXorf38, MAP4K3, ZFYVE27, IRGQ, ATP6V1C2, LIPH, EPB41L4B, ZNF814,
PCDHB13, NAXE, SMIM22, ADIPOR1, PIGQ, ARF4, SH3GLB1, ANKRD36BP1, RAB42, MYLK, TWSG1, CYP2S1, SYTL3, VAMP8, SLC4A2, ERV3-1, LSR, COX19, ZNF776, TNFAIP3, ZNF468, SLC16A4, SPCS3, GRAMD1B, PSMD10,
CHPF2, ABHD11, TGM1, GEN1, DERA, ABHD16A, TLE5, FBXL19-AS1, BTBD3, FBXL4, TNFRSF1B, CCT6A2P, LINC01004, VMA22, RPL13AP20, PRKAA1, H2AZ2, SOCS4, CDS1, HTATIP2, RNF19A, KCNQ1OT1, KRT80, SLC4A9, FAM184B,
LACTB, CACNA1C, IL32, EIF1AX, MCAM, VPS50, SLC8B1, ZNF836, TJP1, LMBRD1, OGDH, AK9, OPN3, TMEM44, RNF207, PDXK, RPS6KA2, SSH3, TCIRG1, CERK, MAP3K13, TMEM132A, ISG15, TMBIM1, SLC5A2,
RNASEL, ZNF761, SMURF1, ELF3, GPX8, S100A6, IFIT2, RABGEF1, LINC00667, YPEL5, LOC100130357, SPATS2L, STK24, GDE1, ETS2, PDXDC1, ARHGAP21, LOC100652768, PPIA, TMEM219, GALNT3, SLC7A6, AMOTL2, SPEG, SLC2A3,
SKAP2, NUDT12, COXFA4, EMC10, TAX1BP1, SIRAL2, STAG3L2, RNASET2, COL18A1, ZNF45, DAGLB, AP5Z1, KLHL7, PACS1, RAB41, PFKP, ANKRD12, RHOBTB2, EOLA2-DT, NOSTRIN, RNF103-CHMP3, JPT2, FKBP9, MAP3K8, CARD14,
TXNDC11, CACNB3, BRD9, PTS, C1orf159, GLIS2, NEB, PPCS, AGFG1, ZBTB14, RER1, BDNF, ATP6V0C, CLCC1, SRI, FBXO24, PDE4D, FNDC3A, PPP1R21, LHX4, YIPF1, COL16A1, MPZL3, CREM, ZNF83,
NID2, BICDL1, CLTB, VPS26C, DYNC2I1, B3GALT4, SNORD89, ZNF622, GLCCI1, ADCY9, REEP5, CCDC14, NRBP2, MIGA1, VANGL1, TFEB, ZNF223, C1GALT1C1, C3orf52, SELENOS, RNPEP, GGCX, ZNF112, LINC01588, AP1S3,
CHMP3, CCNO, ADAM9, YKT6, IFRD1, PCSK6, PLCB2, ARL13A, NHLRC3, FCMR, TMEM184B, FAM174B, KRCC1, LOC100506136, CNKSR1, HDAC7, CNOT12, CSRP1, ATL1, TLCD5, PTPN23, ZNF283, PTPRF, ADAM1A, M1AP,
SARAF, ATPSCKMT, PLEKHN1, RMDN2, SPRYD3, ZNF547, NSUN5P1, PRPS1, PDLIM2, MROH6, TRAM1, ZNF780B, SAMD9, HMGN3-AS1, GRHL3, HMGN3, SARM1, PSMG3, KLF11, SLC25A13, NPAS2, CNN2, MBOAT7, C5orf34, SNHG9,
TNFRSF21, CSAD, EIF2AK3, CASP10, MIR4722, SBDSP1, ZNRF2, CHP1, LIMCH1, PICK1, LAD1, GCSAM, PAM, ZNF230, MAPK9, SLC35A3, TMBIM4, TAF13, ZNF12, ZNF611, URB1, PERP, GLYR1, PAIP1, TMEM267,
CDH1, DENND2D, PDZD2

Low expression (722):
NGDN, APEX1, PEX26, GNA13, MEX3B, CHM, TBC1D25, LOC646778, ENTPD1-AS1, TMEM268, LOC100507437, PCCB, HIRA, EXOSC6, CINP, BCL2L2-PABPN1, UBE2O, PABPN1, TP53, MTRFR, PRMT5-AS1, ENTPD1, TOX4, MARK3, HDHD5,
TMEM131L, C17orf58, CLPB, PRMT5, COA8, MVK, TSPYL2, COPG2, IGDCC4, TTYH2, CHD8, C22orf39, TAF4B, BCL2L13, STRN3, HCFC2, WDR20, ZFTA, HIPK2, STKLD1, RBM28, MDP1, CFAP418, SUPT16H, MEIOB,
FAM78A, CCDC171, RAB29, METTL3, SOX12, PSMB5, UTP18, UBR5, MTA1, MPHOSPH9, HMG20A, HOMER1, IPO4, GREB1, ATP5F1A, RNF125, FTCDNL1, PDK3, SLIT1, ALDH1B1, ST6GALNAC6, MYO1F, VASH1, SIX1, RPL17,
PARP2, RALGDS, CDCA4, RNF138, ACIN1, MRPL40, RBFA, ESS2, PIAS2, RAB2B, MRGBP, CCR10, PES1, SLC8A2, PDP2, NRXN2, CNNM2, MTNAP1, EIF5, KTN1-AS1, CSK, SCAPER, TTC5, SMYD3, LCOR,
LOC407835, TAF5, HEATR3, SNORD58B, TSGA13, SSBP4, ZNF414, CEP128, KLC1, HECTD1, CTU2, THTPA, KLHL10, PIP4P1, ZFP1, RAB3IL1, GLI1, DHRS4L1, CPSF4L, MAN1B1-DT, RNF157-AS1, RNF2, DCXR, TMEM38B, DYM,
ECSIT, HSPA12B, PPP4R4, ZHX3, ANP32AP1, PRR5L, DDX50, EFCAB5, TMEM39B, CD37, SCFD1, JMY, ACTR5, COIL, AK4, MED12L, DBIL5P, LPIN1, SLC29A1, ZC3HC1, GTF3C5, B3GNT1, ADAM11, TRIM32, ZNF236,
FRG1, FUT8, USP2-AS1, CCNB1IP1, INHBE, SLC6A16, HILPDA, LOC100507373, JAKMIP3, SRP68, JMJD6, POLR1E, TRAF5, TIMM21, FAM216A, MRPS15, WASHC1, SRCIN1, ADAP2, BLMH, SIVA1, UNK, LINC01560, USP32, MYH3,
SCD, TIAM1, METTL17, NDUFA6-DT, CDON, SLC4A7, ATXN7L2, CRTC1, GXYLT2, ZNF618, SIRT4, ENO1, MRPS7, PRDM12, OLMALINC, TMC3, RAE1, KPTN, PPP1CC, NEIL2, SLC17A7, FASN, MIR3940, TACO1, SMIM45,
PEAK1, RTTN, SLC16A1-AS1, PIK3R2, FAM171A2, GALNT1, BTNL9, LINC01521, SLC25A1, DCUN1D4, C18ORF21, WHRN, MRPL27, INTS2, NME1-NME2, SNRPF, EIF3G, TEX10, USP30, TOMM40L, PQBP1, TNK2-AS1, TMEM121, YJU2, FAM120A2P,
CCDC43, SHF, TBCD, SCCPDH, ARMC1, EGR2, B4GALT6, NKAIN1, IL27RA, MBLAC2, AOC2, ADISSP, TUBD1, TRMT61A, CROCCP2, LOC401010, BID, BLOC1S6, ZHX1, NEDD8-MDP1, RNF31, LDLRAD3, MRPL52, RRM2B, ZNF271P,
CENPU, COMMD1, SDHAP1, SNORD16, VPS37D, PPP1R3E, TTC39B, EDC3, THOC5, RNF115, TEX19, ALYREF, NDUFB8, MRPS27, NLE1, MSL1, PPARGC1B, GADD45GIP1, REXO4, NCKAP1L, CATSPER2, LDB1, SMARCB1, CKLF-CMTM1, PRIMPOL,
FUT8-AS1, CLTCL1, ADSL, LSM14B, POLG2, ADM5, FMC1, NDUFA11, KIF28P, RPL9, DNMT3B, HELZ, USP10, LOC100287042, CBX6, TLK2, NOC4L, LCK, DTD2, CEP170, SRRD, MPP2, POLR3A, NACA4P, RPL3,
LOC729162, WDR7, SPECC1L, NR1I3, SPOP, MPI, NDUFB9, MICAL3, LOC285819, NDUFA8, TCF12, PLXDC1, RFXAP, PHB1, POT1, PLCG1, RPL6, HSP90AA1, VDAC3, CKLF, TBX21, STOML2, KHSRP, SRSF9, MED30,
DDTL, NARF, NT5C3B, PPCDC, FAHD2A, EXOSC2, PTPRG, STK11, ASTN2, CORT, POMGNT2, LOC338667, DNTTIP1, GPR162, TXNL1, BAG5, KDM1A, PARD6G, ZBTB43, RNF157, NME2, GTSE1-DT, TCP11L1, DEPTOR, SCAMP5,
THAP11, CLPX, ZNF876P, ANP32A, DDT, SLC35B4, TSPAN33, ANKRD24, CASC3, YARS1, LOC145837, RPL7A, ITGA2B, DCAF11, RPL38, MRPS2, COPS3, SCML2, SPTBN4, GSS, CSNK2A2, CARM1, TRERF1, DPF1, IPMK,
EEA1, RPS10-NUDT3, RAVER2, NDUFAF6, GDAP1, GSTZ1, SIN3A, NME1, UBTF, MDGA1, G2E3, ADORA2A, GNPDA1, MAP2K2, FOXN3-AS1, CEBPA, CERS4, EMC9, RAD21, TXN2, INTS8, FOXP3, RAD21-AS1, NUBPL, MIR943,
PLEKHO2, ADORA2A-AS1, CD320, SLC25A19, NEDD8, DDX28, KIAA1328, MAPT, MST1P2, ERCC6L2, SAMHD1, RPL19, KATNB1, RBPJ, ADGRL1, KAT6B, MAP4K1, NELFCD, AARSD1, AP4S1, OSGEP, NRL, CSTF1, DHRS4, TTC16,
EPOP, ATP6V0E2-AS1, SPG21, EIF3H, CEP250, SLC25A32, KAT7, RPL17-C18orf32, TEP1, GPR176, RSAD1, IKZF5, GTF3C4, ZNF839, EIF3E, TRUB2, OSBPL1A, MTCL3, TNIK, OTUB2, RAN, TTLL11, LOC100131347, PRRT3, ST3GAL2,
SNTB1, RPL11, C9orf40, DHRS4L2, EIF3F, PCGF6, ZFR2, TSPAN5, ANP32B, CBS, CATSPERD, MOCS3, PDRG1, KPNB1, HINT2, ZNF74, SCPEP1, DACT3, CLN8, CWC27, RPS28, THAP7-AS1, RAB40B, UBE2V2, ZFP64,
KHNYN, TECPR2, NOPCHAP1, DHX35, ARMC6, QDPR, DHDH, CNEP1R1, JPH4, DLL3, SNHG17, ZCCHC24, XRCC3, PDHX, FBXO22, FBXO22-AS1, DNAH10, AP3M2, CCDC32, PIM2, ZNF581, SSH2, C15orf61, CETN3, LOC100652972, DISP2,
POLR3G, ASIC1, AKAP1, CEP68, DYRK2, NPM3, CENPS-CORT, ANGEL1, FBXO15, PPM1E, HAUS1, EML6, TRIB3, EIF2AK4, CALCOCO2, HNRNPL, UFD1, NOMO3, TERT, PHEX, DEPDC4, RASGRP4, KIZ, DCAF13, HNRNPC,
KIAA0586, LSM11, ZNF484, PLCL2, TRIM9, SEPTIN5, PFKFB4, LRIG3, ZNF503, KIF2A, MIR639, FAM161A, PROX2, TIPIN, UXT-AS1, NREP, ZBTB37, COQ8A, MOK, SPSB1, LRP4, RALY, LIG3, PARP16, PSMC5,
VIRMA, EDARADD, GPKOW, CRYBB2P1, AKAP6, KCTD2, BRF1, RPL27A, UIMC1, TM9SF1, ETV5, ZNF407, DIS3L, SLC71A3P, TAF9, MRPS5, TNPO1, PEX14, DPCD, NUP205, CBX2, INTS13, ZNF319, PRKAR2B, CC2D2B,
NOCT, GEMIN2, GFOD2, ERCC8, CAMK2D, AQP11, RPL36, MAPKBP1, RGS19, METAP2, ZNF658, ETV2, UQCRBP1, FLJ37201, TEN1, RPS6KB1, ASPHD2, PSTK, BTF3, BUB3, LRFN1, SLC1A5, LOC100630918, RNASEH1-DT, PDCL3,
ASPSCR1, CRKL, FMNL3, RBM23, HSD17B10, FAAP24, LOC100128105, PLIN5, THUMPD3, HAUS8, TMCC2, CCDC117, MRPL50, SNORD15A, TIMM29, ADNP2, MLLT1, ISY1-RAB43, CAMKK2, UTP23, ANAPC5, ZNF460, SLC25A51, RPS3A, TOP1MT,
C2orf72, MATK, TPGS2, CBLN3, FNIP2, VAPA, SRRM3, SBNO1, CCNH, CHD1L, C19orf44, ZNF329, RPS20, ZNF70, BNIP3, MTBP, SLC2A5, AGO3, SLC9B2, CEP83, RIBC1, COL27A1, PDCD7, UQCC1, DHODH,
EIF3I, NUDT3, NDUFAF2, RUVBL2, CDK4, AMZ2, ABCA11P, PDE6B, DNAJC17, SNRPD1, RPL23, FANCB, PRMT1, PITPNC1, COA7, RPL18A, GEMIN5, SEMA6C, CDK5R1, NUP93, RAB6B, AP5S1, RPL27, ELK1, MED27,
NFS1, ERCC2, HEATR6, SAT2, STAU2, SDR39U1, TTBK2, ISY1, HYCC1, TWNK, NPPA, SNORD36B, FOXK2, FBL, LNP1, LOC646903, LRP1, CAT, METTL22, GMPR2, CCDC22, C18orf54, TANGO6, PPP2R5C, TBC1D12,
BSX, MYB, MTERF3, LSM12, CHD6, SLC35D4, RPL7, CARD8, PIP4K2B, DNAJC18, NAPG, RPL35, PRKACA, NARS1, MRPL45P2, PSME2, ROBO3, TAF2, NOL11, CAMK2N2, RPS21
